DisGeNET
Organism: Homo sapiens
Source: Enrichr
Each entry lists genes associated with a disease.

TPH1, MAOA, DBH, DTNBP1, HTR2A, SLC18A2, SLC6A3, RNF123 (Severe major depression with psychotic features)
COL2A1, PCYT1A, PAM16, INPPL1, FGFR3 (Severe platyspondyly)
XRCC4, NSMCE2, FLNB, GDF5, LBR (Severe short-limb dwarfism)
NTRK1, CYP21A2, BCL2, QPCT, AFP (Sex Chromosome Aberrations)
CYP17A1, GRIA3, GRIA1, ARG2, CYP2D6, PRL, GRIK2 (Sexual Arousal Disorder)
HOXA11, IFIH1, RAB23, SMARCAL1, GNPTAB, UFSP2, GATA1 (Shallow acetabular fossae)
HOXA11, IFIH1, RAB23, SMARCAL1, GNPTAB, UFSP2, GATA1 (Shallow acetabulum)
NDP, RAB18, LTBP2, FBN1, ADAMTS10 (Shallow anterior chamber of eye)
CSF3, IL6, IFNA2, OXT, GNRH1 (Sharp Headache)
ENAM, WDR72, MMP20, AMELY, DSPP (Shell teeth)
AANAT, BHLHE40, CRY1, NFIL3, RORC (Shift-Work Sleep Disorder)
IL6, CXCL2, MPO, TNF, CXCL1, ICAM1, SLC9A1 (Shock, Hemorrhagic)
MEIS2, BMP2, IRX5, GPC4, GPC3, GDF5, BMPR1B (Short 2nd finger)
PTCH2, SUFU, FLNA, GNAS, PTCH1, FAT4, DCHS1, GLI3 (Short 4th metacarpal)
NOG, FLNA, GNAS, HOXD13, RUNX2 (Short 5th metacarpal)
RYR2, KCNE1, KCNQ1, CACNA2D1, CACNA1C, KCNJ2, MYPN, KCNH2 (Short Qt Syndrome)
CHRNB2, IL1B, POMC, CHRNA4, HTR7, BHLHE41, SSPN, SLC6A3 (Short Sleeper Syndrome)
LMNA, DOK7, RAPSN, MUSK, PHGDH, ZMPSTE24 (Short cord)
SALL4, PTCH2, SUFU, FLNA, PTCH1, MAP3K7, BMPR1B (Short distal phalanx of the thumb)
PHYH, PEX7, FAT4, DCHS1, EZH2 (Short fourth metatarsal)
BPIFA1, DVL1, WNT5A, GLI2, SNRPB (Short palate)
DYNC2H1, IFT140, SMARCAD1, IFT80, WDR35, KPNA4 (Short rib dysplasia)
DYNC2H1, DYNC2I1, IFT80, WDR35, NFKB1, DYNC2I2 (Short rib-polydactyly syndrome, Verma-Naumoff type)
NR4A2, SNCAIP, PRKAR1B, SYNJ1, DNAJC6, DCTN1 (Short stepped shuffling gait)
NFIX, NIPBL, NOG, SETBP1, BUB1B, ARID1B (Short sternum)
CACNB2, KCNQ1, CACNA2D1, CACNA1C, CDC73, KCNJ2, KCNH2 (Shortened QT interval)
COL2A1, PHF6, FGFR1, EIF2AK3, GDF5, HOXA13, FGFR2 (Shortening of all middle phalanges of the fingers)
SKI, SMAD2, SMAD4, KIFBP, TGFBR1, FBN1, TGFBR2 (Shprintzen-Goldberg syndrome)
DCC, CDKN1C, CSRP1, DDX1, BCL2, PTEN, CELSR2 (Simple Endometrial Hyperplasia)
IFNA13, IFNA1, UBA7, DICER1, BCL2, ISG15, ELAVL1, KNG1 (Sindbis virus infection)
CBS, MTHFR, F2, MT-TS1, F3, F5, PRH2 (Sinus Thrombosis, Intracranial)
HCN4, PRKAG2, SCN5A, ANK2, POPDC1 (Sinus bradycardia)
NOTCH1, MAP2K1, FAS, S100A1, F11R, KRAS, S100B, SLC29A3 (Sinus histiocytosis)
ABCG8, SREBF1, HMGCR, ABCG5, ABCG2 (Sitosterolemia)
CFAP53, LEFTY2, ZIC3, PKD1L1, NODAL, ACVR2B, CFC1, MMP21 (Situs ambiguous)
TBX15, SRA1, FLNB, PTPN11, SOX9 (Skeletal malformation)
RASA1, DST, RASA2, COL7A1, DSG3, IQGAP1, HLA-B (Skin Diseases, Bullous)
FUCA1, NEU1, AKT1, PTEN, F2 (Skin Diseases, Vascular)
PRDX5, TRPM1, GDF15, PRKAR1A, H19, TP53 (Skin Pigmentation Disorder)
KRT5, COL7A1, KRT14, PLEC, ATP2C1, PKP1 (Skin Vesicle)
